Disease: Retinal Neovascularization
Species: Mus musculus
Database: Rat Genome Database disease ontology annotations
Description: Formation of new blood vessels originating from the retinal veins and extending along the inner (vitreal) surface of the retina.
Identifier: DOID:9007748
Parent terms: is a retinal disease; is a Ocular Neovascularization
Evidence codes: IDA direct assay; IEP expression pattern; IMP mutant phenotype; ISO sequence orthology

Genes annotated directly (16):
- Ctcf (CCCTC-binding factor): IMP PMID:21896759
- Cth (cystathionine gamma lyase): ISO from CTD PMID:27273718
- Epha2 (Eph receptor A2): IDA PMID:16359662
- Hgf (hepatocyte growth factor): IEP PMID:17389513
- Hif1a (hypoxia inducible factor 1, alpha subunit): treatment, IDA PMID:21414312
- Il18 (interleukin 18): IMP PMID:17234681; ISO PMID:17562991
- Itgav (integrin alpha V): IEP PMID:12063036
- Jam3 (junction adhesion molecule 3): IMP PMID:15994945
- Lrp1 (low density lipoprotein receptor-related protein 1): ISO PMID:16979164
- Mtor (mechanistic target of rapamycin kinase): IMP PMID:25366488
- Ndp (Norrie disease (pseudoglioma) (human)): ISO from CTD PMID:29654250
- Nf1 (neurofibromin 1): ISO from CTD PMID:29847659
- Serpinf1 (serine (or cysteine) peptidase inhibitor, clade F, member 1): treatment, ISO PMID:11867604
- Sod1 (superoxide dismutase 1, soluble): IMP PMID:19142872
- Vegfa (vascular endothelial growth factor A): IEP PMID:7846076; IMP PMID:23324288; ISO PMID:12900522; 1 more
- Vegfb (vascular endothelial growth factor B): IMP PMID:19369214
